Compounds and their targets, DGIdb
Organism: Homo sapiens

PEGINTERFERON BETA-1A: IFNB1 (TTD); IFNAR2 (agonist; ChEMBL); IFNAR1 (agonist; ChEMBL)
PF-06823859: IFNB1 (inhibitor; ChEMBL, TTD)
THERAPEUTIC AUTOLOGOUS LYMPHOCYTES: IFNG (NCI)
RECOMBINANT INTERLEUKIN-1-BETA: IFNG (NCI); FOS (NCI)
VIR-201: IFNG (TTD)
AMG 811: IFNG (TTD)
FUMARIC ACID: IFNG (TTD)
VPM-4-001: IFNG (TTD); IL2 (TTD)
AMG-811: IFNG (inhibitor; ChEMBL)
FONTOLIZUMAB: IFNG (inhibitor; ChEMBL, TdgClinicalTrial)
IFN-GAMMA: IFNGR1 (TdgClinicalTrial); IFNGR2 (TdgClinicalTrial)
INTERFERON GAMMA-1B: IFNGR2 (agonist; ChEMBL, TEND, TTD, TdgClinicalTrial); IFNGR1 (agonist; ChEMBL, TEND, TdgClinicalTrial)
PEG-Interferon lambda (IL-29): IFNL1 (TTD)
PEGINTERFERON LAMBDA-1A: IFNL1 (TTD); IFNLR1 (agonist; ChEMBL); IL10RB (agonist; ChEMBL)
ELBASVIR: IFNL3 (FDA)
OMBITASVIR: IFNL3 (FDA)
GRAZOPREVIR: IFNL3 (FDA); KRAS (inhibitor; ChEMBL)
DASABUVIR: IFNL3 (FDA, PharmGKB)
SOFOSBUVIR: IFNL3 (FDA, PharmGKB); CES1 (PharmGKB)
LEDIPASVIR: IFNL3 (FDA, PharmGKB); IFNL4 (PharmGKB)
VELPATASVIR: IFNL3 (FDA, PharmGKB); IFNL4 (PharmGKB)
SIMEPREVIR: IFNL3 (FDA, PharmGKB); IFNL4 (PharmGKB)
VOXILAPREVIR: IFNL3 (FDA, PharmGKB); IFNL4 (PharmGKB); KRAS (inhibitor; ChEMBL)
SOFOSBUVIR / VELPATASVIR / VOXILAPREVIR: IFNL3 (PharmGKB)
SOFOSBUVIR/VELPATASVIR: IFNL3 (PharmGKB)
dasabuvir / ombitasvir / paritaprevir / ritonavir: IFNL3 (PharmGKB)
ledipasvir / sofosbuvir: IFNL3 (PharmGKB); IFNL4 (PharmGKB)
direct acting antivirals: IFNL3 (PharmGKB); IFNL4 (PharmGKB)
ELBASVIR/GRAZOPREVIR: IFNL3 (PharmGKB); IFNL4 (PharmGKB)
OMBITASVIR/PARITAPREVIR/RITONAVIR: IFNL4 (PharmGKB); IFNL3 (PharmGKB)
DELEOBUVIR: IFNL4 (PharmGKB); IFNL3 (PharmGKB)
ASUNAPREVIR: IFNL4 (PharmGKB); IFNL3 (PharmGKB); KRAS (inhibitor; ChEMBL)
FALDAPREVIR: IFNL4 (PharmGKB); IFNL3 (PharmGKB); KRAS (inhibitor; ChEMBL)
HDV-interferon: IFNR (TTD)
MYCOBACTERIUM TUBERCULOSIS ARABINOMANNAN Z-100: IFNR (TTD)
ITCA-638: IFNW1 (TTD)
RECOMBINANT HUMAN INSULIN-LIKE GROWTH FACTOR BINDING PROTEIN-3: IGF1 (TdgClinicalTrial)
TROFINETIDE: IGF1 (TdgClinicalTrial); MECP2 (PharmGKB); NPTXR (TTD)
XENTUZUMAB: IGF1 (inhibitor; ChEMBL, TTD); IGF2 (inhibitor; ChEMBL, TTD)
DUSIGITUMAB: IGF1 (inhibitor; ChEMBL, TTD); IGF2 (inhibitor; ChEMBL, TTD)
